Organism: Dictyostelium discoideum
Source: Gene Ontology annotations
Aspect: biological process
Evidence codes: IDA direct assay

Genes annotated directly (2):
- cxgE (cytochrome c oxidase subunit VIIe): involved in, IDA PMID:9049303
- cxgS (cytochrome oxidase subunit VIIs): involved in, IDA PMID:9049303

Further genes annotated to more specific terms (1):
- phyA (prolyl 4-hydroxylase)

GO term: response to hypoxia
Any process that results in a change in state or activity of a cell or an organism (in terms of movement, secretion, enzyme production, gene expression, etc.) as a result of a stimulus indicating lowered oxygen tension. Hypoxia, defined as a decline in O2 levels below normoxic levels of 20.8 - 20.95%, results in metabolic adaptation at both the cellular and organismal level.
Identifier: GO:0001666
Synonyms: response to hypoxic stress; response to lowered oxygen tension
Parent terms: is a response to stress; is a response to decreased oxygen levels
Child terms with annotated genes: cellular response to hypoxia (1)
